fumarate metabolic process
Nakaseomyces glabratus CBS 138, Gene Ontology annotations

The chemical reactions and pathways involving fumarate, the anion of trans-1,2-ethenedicarboxylic acid, the diastereoisomer of maleate. It is a key intermediate in metabolism and is formed in the TCA cycle from succinate and converted into malate.

Identifier: GO:0006106
Synonyms: fumarate metabolism
Parent terms: is a dicarboxylic acid metabolic process
Aspect: biological process
Evidence codes: IEA electronic annotation

Genes annotated directly (3):
- CAGL0B02794g: acts upstream of or within, IEA
- CAGL0K05027g: acts upstream of or within, IEA
- CAGL0I04444g: acts upstream of or within, IEA
